# ZNF580 (zinc finger protein 580)

Organism: Homo sapiens
Source: ChIP-Atlas target genes
Method: ChIP-seq peaks within 1 kb of the transcription start site, averaged over public experiments; at most 1,000 genes are listed

Genes ranked by mean peak score (1000):
PRR14, KHDC4, RAB5C, NPAS4, VPS50, HEPACAM2, XKR7, MCRS1, IQSEC3, RSL24D1, MRPS21, NUP155, ALG10, MRPL24, FAM185A, HNRNPL, SENP1, PFKM, ALG10B, ZNF233, MTRNR2L2, TAF1C, CCDC174, GRPEL2, TPM3,
ZNF461, ZNF221, KCTD5, GLRA1, SF3B6, FAM228B, DHPS, LSR, ING4, BNIP1, HTR5A, CELSR3, MRPS23, MTRNR2L8, UBLCP1, L1CAM, SASS6, AURKAIP1, ZCCHC9, NUF2, RPS16, RAB37, TTC13, TMA7, CCDC51,
SZT2, MED8, CCDC124, RBSN, VMP1, PTRH2, SH2D5, TOGARAM1, KLHL28, DYM, SNAP25, THAP5, POLR2J3, DNAJB9, ITGB3BP, EFCAB7, ADAM15, IMPACT, MED17, PPIL1, ZMPSTE24, ZBTB45, TSSC4, UQCC4, CPLX2,
AP1G1, PIP4P1, TARBP2, MPZL3, MPC2, DCAF6, NDUFB7, HNRNPD, PRPF3, RPS14, WDR24, NDUFB3, HYCC2, TMEM258, FEN1, METTL3, TFCP2, PARL, BARHL1, SLC39A3, TSC2, NTHL1, NME7, BLZF1, SKIC2,
NELFE, VPS33A, EPHA10, CEP41, GTF3C3, PRKAB1, ZNF688, CHGB, RPL37, DYNLT2, ERMARD, METTL2B, VPS25, NVL, EDC4, PRR3, GNL1, GBA1, CEP128, KDM3A, YBEY, MCM3AP, IPO4, RPL38, MRPL27,
EME1, MED23, CCAR2, GSPT1, USPL1, HMGB1, SCFD1, STAT3, NME1-NME2, NME1, MTIF2, TNPO3, TIGD1, EIF4E2, EYA3, MYO9B, HAUS8, SCAMP3, STX16, PRRT3, ZNF226, NDUFS7, MAP3K7, FRA10AC1, TPCN1,
DRC10, MCOLN1, GOSR2, ECHDC1, SSBP1, LHFPL5, GDAP1, PAXBP1, TMED7-TICAM2, TMED7, WASHC2C, VTA1, NMBR, TTI2, SNRPB, NAA20, DPP9, LTN1, TMEM242, SRFBP1, PCBP2, KAT5, CDIP1, CBFA2T2, PEX3,
ADAT2, TRIP4, AHCYL1, THAP10, SKA1, LRRC49, PSMD8, GTF2H4, DRG2, RBM28, MED24, CRB1, SMG5, RAB5IF, ZNF780A, NDUFS3, KBTBD4, SPSB3, EIF2S1, ATP6V1D, SDHAF3, VMA12, POLDIP2, UBE2I, GABPA,
ATP5PF, WDR36, RPS7, COX16, CDKL3, NOP16, HIGD2A, SMG8, KNSTRN, SPNS1, ARPC3, LUC7L2, TTC14, MTF2, RHOT2, UFD1, CDC45, NUP35, CASP8AP2, MAPK8IP2, CCDC146, SLC25A46, NDUFAF1, STX18, PSMD7,
USP30, LARS1, ARRDC3, TEFM, MUL1, SCRT1, COMMD4, FMC1-LUC7L2, FMC1, CDK5RAP1, RANBP3, ENSA, LRP6, ZSCAN25, PAFAH2, SST, TRAPPC4, RPS25, RIOK1, CAGE1, RRM1, MRPL44, HEXA, SF3A3, CWC25,
TOP3B, FAF2, AARS2, MOB4, INTS12, HPCA, GSTCD, MRPL19, MMUT, CENPQ, SRCAP, LOC730183, CCAR1, NR1H2, LRRC59, GDAP1L1, SMN2, SMN1, DDX39B, CFAP20, UBE2Q1, SLC35B1, PMPCB, RPS19, KLHL20,
ENDOV, NOC4L, HNRNPA1L2, DDX51, BMS1, PRKCSH, ODAD3, IPO13, TIGD4, SUPT5H, ARFIP1, LEMD3, CLTA, GARS1, C17orf75, AP3S2, RBX1, MITD1, ZNF284, DMAP1, CCNC, YKT6, PEF1, REXO4, CPPED1,
RPL27, KRIT1, ANKIB1, GRM1, SPOCD1, DPP8, TACO1, ZNF780B, KRR1, RAB11B, PTPRN, EIF1AD, BANF1, PRRG2, NOSIP, CYB5R4, BBS10, AAR2, HOXB13, GTPBP3, DNAJC25-GNG10, DNAJC25, ATF6, ATR, RPA2,
POLR2C, SLC35A3, WDR74, KDM5C, SLC7A6OS, PRMT7, NTSR2, SLC24A1, PMVK, INTS14, FAM227B, DTWD1, UBE4A, HES3, CHCHD5, NOL11, KAT7, B3GAT3, MRPL45, RNF43, VWC2L, LAS1L, BCLAF1, COX14, ISY1-RAB43,
ISY1, ANAPC15, MMP24, TMCO1, RAB5B, INTS5, ZNF81, DBNL, DDX41, C6orf89, XRCC4, TMEM167A, TSFM, TMEM167B, STX4, RFC1, RBBP5, VGF, SUPT7L, SLC4A1AP, NSUN5, TOP3A, SMCR8, THRAP3, PIK3R3,
TMEM186, PMM2, THOC5, RRP12, TMEM209, SUPT16H, DPY19L4, EIF2D, COIL, DNAJC2, STMN3, SELENOK, PRMT5, GTF2H2, LTV1, SLC12A5, KCNK12, DNAJC14, UTP11, POLG, TATDN3, NSL1, DCP1A, WASHC2A, KIF15,
KIAA1143, NOLC1, ZNF384, TOR1AIP1, SPATA33, CISD1, CASC3, RPS27A, CLHC1, ARL8B, UBOX5, FASTKD5, GBF1, FAM133B, METTL9, EBNA1BP2, CFAP57, SLC25A51, ZNF165, HDAC2, MRPS31, GTF2H2C, DMAC2, BAG6, STK11IP,
DNAJC6, RSPH3, CCDC92B, SETD1A, FAM120C, THUMPD1, MFF, CCNT1, POC1B-GALNT4, PPIP5K2, GIN1, SECISBP2L, ZNF302, SEC14L1, MRPS18C, HELQ, CCDC97, TOR1A, GTF3C5, H4C3, TRMU, SEZ6, HIKESHI, H4C8, FRS2,
SNRPE, RTTN, TMEM101, NUDT15, KPTN, MMACHC, CCDC163, NCAPD2, MRPL51, WTAP, SOD2, PNPT1, XPC, LSM3, LRPPRC, RBM42, PPRC1, PEX16, MFAP3, FAM114A2, TFPT, PRPF31, ARNT, TRIM4, ZNF56P,
USE1, TOM1, SRCIN1, RUVBL1, TIMMDC1, MRPL58, WDR11, PDE4C, WHR1, MON1B, MIER1, DXO, DNAI4, KATNA1, PSMD9, HPD, CHCHD2, ATG16L1, ZNF846, CSTF1, AURKA, TAF11, SURF6, SPDYE14, SPDYE10,
KANSL3, FBXW2, ADRM1, ATP5MC2, ANK1, IFT38, OGDHL, KIAA1586, COPS8, ZNF518A, SIRT4, NPPB, CHRNB2, BRF2, RRP15, LAMP1, NUFIP2, TSSK6, NDUFA13, DHX40, CCT8, SPOP, IRF9, TBL3, HINT3,
FRG1, CHRM4, GTF2H2C_2, GABARAP, MAN2C1, NSUN6, MRPL38, UQCRQ, GDF9, ZNF383, CALCOCO1, ZNF576, SLBP, MARCHF5, IRGQ, CPEB3, TUT1, NGRN, SLC25A16, INO80B, TSG101, MARCHF4, ZNF572, MRPL21, IGHMBP2,
SEC22B, EAPP, UNC80, SLMAP, ITPRIP, ZNF566, KPNB1, HAPSTR1, UGDH, PIH1D1, HMGN4, DDX18, SUGCT, NAA35, MPLKIP, MEMO1, DSTYK, SCYL3, SCAND1, TRIM35, PTK2B, GTF2H3, EIF2B1, APOOL, TRDMT1,
MRPL48, EIF2B3, DNAJC24, DCDC1, CEP162, COPS7B, CLN3, VPS13B, TM9SF4, COA6, ZKSCAN2, EIF4A1, TM9SF1, GFM1, LIN37, SP2, RPS6, HUS1, HEMK2, SLC35H1, CDK11A, RFC4, NHLRC1, CCDC59, EXO1,
ZNF184, COG3, TPX2, SRSF1, KAT6B, POLR3E, NUP107, ERCC1, ENOSF1, CYRIB, CHGA, SCO1, ADPRM, STAT1, ZNF829, ZNF568, SPATA17, GPATCH2, ZDHHC1, PLEKHM3, OGFOD2, ZSCAN30, SEC23B, SFSWAP, LUC7L,
TPRKB, PRKCI, DNM2, ZNF565, ZNF146, SPAG4, RABL3, GTF2E1, XAB2, LDAH, DCAF10, MRPL40, MLEC, LZTFL1, HIRA, VPS52, RPS18, CCNL1, IFT56, RAD51AP1, FERRY3, P4HB, NAGK, OXA1L, MAK16,
ZNF169, TOX4, RAB2B, OPA1, MED7, AATF, NRSN1, ALDH16A1, VPS29, TMEM181, RAD9B, ILF3, DDX1, TRMO, RPS26, UQCC6, AIP, ZNF549, LTA4H, RPL5, POLDIP3, CALM2, CCNI, PPIL4, MRPL39,
EBAG9, COQ9, CIAPIN1, MED18, HLA-E, RPL13A, EPRS1, ZC3H18, SLC25A21, SMARCD2, HSPBP1, UFC1, UBE3B, METTL2A, H4C15, H4C14, SAP30BP, RECQL5, RMND1, DHX16, DCPH1, ARL6IP1, AP2S1, SAYSD1, TMEM248,
SNAP47, JMJD4, CCDC91, GOSR1, WASF2, USP35, MGAT1, KCTD21, NOL8, MLLT1, CENPP, PSMB10, CALR3, C19orf44, SCGN, MRPL1, CCDC88A, IFT70A, TRIM52, TMBIM6, NUP54, KIFC1, MYL12B, DNAJC11, TTC1,
HS3ST2, ANAPC11, ALYREF, TOB2, SIAH1, RPL10A, MYL12A, GMNN, TBC1D19, ZFP30, CZIB, PEX39, EDC3, TMEM222, SCRT2, ARL5B, HEXIM1, DCUN1D5, THADA, CRBN, HSPE1-MOB4, HSPE1, HSPD1, GXYLT2, ZNF558,
NDUFAF5, ESF1, EXOC2, HARS2, HARS1, SCAMP5, OTUD7B, INTS1, H4C4, EIF3F, PPP6R1, ARPP19, UTP3, DDX42, CCDC47, TAMM41, TSPAN10, SMG7, NUBP1, NPLOC4, ZC3H6, GRK6, SETDB1, SHC1, RABGGTA,
CKS1B, SMIM8, PRPF6, CAPNS1, SVOP, TRMT112, SNRPD1, RWDD1, PRDX5, CD2BP2, BLOC1S6, ANP32E, TVP23B, NIP7, FBXO38, DHX8, COG8, SRRM3, H4C5, POLR3B, CAMLG, TDRD7, NOL7, TMA16, PAK1IP1,
METTL6, EAF1, CSTF2T, C6orf52, XKR6, GOLGA3, NICN1, LAMTOR5, SF3B5, LONP1, FANCD2, CATSPERD, TMEM230, PSMD3, SMIM20, MTMR9, BECN1, DTD2, CPEB4, AP1M1, SLC25A11, RNF167, HSPA4, GLIS2, BRWD1,
UBFD1, EARS2, PGS1, MVB12A, CIC, ARF4, ANKRD54, ZFYVE27, SLC33A1, SLC30A6, KIF14, GSTA4, ZNF875, MRPS15, GCFC2, RAD54L2, GJA10, DDX46, FITM2, C18orf21, RPS20, RPL6, HEATR1, ZNF790, MTOR,
ZNF205, RPL26L1, ANKRD46, COMMD2, TOMM40, NUS1, NDUFAB1, DDX19A, COASY, ZNG1A, ATF4, MAP3K11, ORC4, MBD5, FAM76B, CEP57, CCDC66, RANBP2, GUF1, CBLL1, PPP5D1P, MMADHC, LRRC8B, CALM3, BRIX1,
ANAPC10, ABCE1, REXO5, PLD3, MIB2, FAM149B1, ERI2, ECD, DYNC2I1, C19orf47, ZER1, SAR1B, HACD2, EIF3CL, EIF3C, KXD1, ASPHD1, TMEM87A, NMNAT1, LZIC, GANC, C10orf88, TMBIM4, SPEF2, SPAG16,
SLC25A53, NPRL2, CYB561D2, BANP, PPP1R3F, TSLIG3C, SLX9, NUP62, IL4I1, DHDDS, ATF5, DARS2, CENPL, WDR43, WDR4, TMEM41A, DUS2, DDX28, CDK11B, TAF3, PSMD6, STOML2, NPAT, MIA2, COQ8A,
ATM, AKAP10, NAGPA, SNRPB2, MYH7B, GSS, PAF1, NLRX1, ITFG2, FEM1A, ZNF292, TXNDC17, KIAA0753, YARS1, S100PBP, RPL18A, GGA2, ZSWIM7, TTC19, LOC114841035, FKBP2, ANAPC5, NEK2, FBRS, DVL2,
OGG1, CCDC107, ZNF212, WDPCP, SMIM26, PDE12, MDH1, ZNRD2, TFB1M, SF3A1, CCDC157, IKZF3, NUP133, INTS2, ERLIN2, RBM45, ERAL1, CLTC, BUB3, PNN, HNRNPH2, SPRYD4, RBL1, NRDE2, NOC3L,
IKZF4, ZNF408, ARHGAP1, TIGD6, PTPRS, MVD, HMGXB3, ARB2A, TIMM17A, PSMF1, GINS1, UTP6, UTP18, TIMM22, RXYLT1, MRPL16, MBTD1, DR1, CDIPT, ARFGEF2, UBE2D3, WDR55, THUMPD3, NAE1, FAM53C
